Organism: Caenorhabditis elegans
Source: Alliance of Genome Resources disease annotations
Evidence codes: IEA electronic annotation

Associated genes (2):
- dnj-25 (J domain-containing protein): implicated via orthology, IEA based on DNAJC6 (Hsa)
- gakh-1 (Protein kinase domain-containing protein): implicated via orthology, IEA based on aux (Dme)

Disease: Parkinson's disease 19A
An early-onset Parkinson's diseas that has material basis in homozygous mutation in the DNAJC6 gene on chromosome 1p31.
Identifier: DOID:0060891
Synonyms: juvenile onset Parkinson's disease 19A; juvenile onset Parkinson disease 19A; PARK19A; Parkinson's disease 19, juvenile-onset; Parkinson disease 19, juvenile-onset
Parent terms: is a autosomal recessive disease; is a early-onset Parkinson's disease
